Ferroptosis suppressors, FerrDb: gene and evidence
Organism: Homo sapiens

SLC7A11: Silencing of SLC7A11 sensitized HT-1080 cells to erastin-induced death, whereas transfection of HT-1080 cells with a plasmid encoding SLC7A11 conferred protection from erastin- and sulfasalazine-induced death [SLC7A11 promotes Cystine, Cystine inhibits Ferroptosis; validated; PMID 22632970] Overexpressed in human cancer specimens. Overexpression inhibits ROS-induced ferroptosis [SLC7A11 promotes Cystine, Cystine inhibits Ferroptosis; validated; PMID 25799988] Overexpression of SLC7A11 considerably abrogated ferroptosis [SLC7A11 inhibits Ferroptosis; validated; PMID 26218928] Knockdown increased cell death [SLC7A11 promotes GSH, GSH inhibits Ferroptosis; validated; PMID 27441659] Inhibition induces ferroptosis. Silencing of the SLC7A11 gene increases the cisplatin sensitivity of resistant HNC cells [SLC7A11 inhibits Ferroptosis; validated; PMID 27477897] Elevated levels of expression are resistant to erastin-induced ferroptosis. Repression of SLC7A11 expression by p53 sensitized cells to undergo erastin-induced ferroptosis [SLC7A11 inhibits Ferroptosis; validated; PMID 27705786] Slc7a11 deletion increases susceptibility to iron overload-induced ferroptosis [SLC7A11 inhibits Ferroptosis; validated; PMID 28195347] Knockdown sensitized cells to erastin [SLC7A11 inhibits Ferroptosis; validated; PMID 28813679] Overexperession of SLC7A11 attenuated BAY-inhibited cell viability by ferroptosis [SLC7A11 inhibits Ferroptosis; validated; PMID 29274359] Furthermore, we found that SLC7A11 knockdown increased vulnerability of mature MO3.13 cells to ferroptosis [SLC7A11 inhibits Ferroptosis; validated; PMID 32608563] Knockout of SLC7A11 facilitates the process of ferroptosis in colorectal CSCs [SLC7A11 promotes Cystine, Cystine inhibits Ferroptosis, SLC7A11 promotes Glutathione, Glutathione inhibits Ferroptosis, SLC7A11 inhibits Lipid ROS, Lipid ROS promotes Ferroptosis; validated; PMID 32621966] Collectively, these data suggest that SLC7A11 inhibits the ferroptosis induced by IMCA [SLC7A11 inhibits Lipid ROS, Lipid ROS promotes Ferroptosis; validated; PMID 32322334] xCT inhibition induces MF-HSC ferroptosis [SC7A11 promotes GSH, GSH inhibits Ferroptosis, SC7A11 inhibits Lipid ROS, Lipid ROS promotes Ferroptosis, SC7A11 inhibits CHAC1, CHAC1 promotes Ferroptosis, SC7A11 inhibits PTGS2, PTGS2 promotes Ferroptosis; validated; PMID 33991158] SLC7A11 Overexpression Induces Ferroptosis Resistance [SLC7A11 promotes NRF2, NRF2 inhibits Ferroptosis; validated; PMID 33681224] Therefore, SLC7A11 inhibited ferroptosis and promoted proliferation in PASMCs [SLC7A11 inhibits Ferroptosis; validated; PMID 35700835] Western blot results showed that the expression of ferroptosis inhibitor protein GPX4, FTH1, 4F2hc, SLC11A2, SLC7A11 decreased significantly after mBOs was treated with Rotenone [SLC7A11 inhibits Ferroptosis; deduced; PMID 35919817] SLC7A11 upregulation promoted HB cell proliferation in vitro and in vivo, inhibiting HB cell ferroptosis [SLC7A11 inhibits Ferroptosis; validated; PMID 35522946] The latest research demonstrates that SLC7A11 can enhance tumor development by inhibiting ferroptosis and other ferroptosis-independent functions [SLC7A11 inhibits Ferroptosis; deduced; PMID 35721711] Effective knockdown of SLC7A11 sensitized TNF-treated fibroblasts to ferroptosis upon RSL3 treatment [SLC7A11 inhibits Ferroptosis; validated; PMID 35115492] Macrophage‐specific xCT knockout triggers ferroptosis to suppress the progression of HCC [SLC7A11 inhibits Ferroptosis; validated; PMID 36442849] Using a renal carcinoma cell line UMRC6 that has high levels of SLC7A11, we found that silencing either SLC7A11 or CTNS potentiated ferroptosis upon cysteine withdrawal [SLC7A11 inhibits Ferroptosis; validated; PMID 37647899] In summary, we discover that SLC7A11 is up-regulated by DUBA in differentiated cells, leading to inhibit cell ferroptosis. This may provide therapy strategy for CSCs through DUBA-SLC7A11 [SLC7A11 promotes c-Myc, c-Myc inhibits Ferroptosis; validated; PMID 37537342] xCT specifically prevents acinar cell ferroptosis by fueling the glutathione pool and maintaining ROS balance [SLC7A11 promotes Gpx4, Gpx4 inhibits Ferroptosis; validated; PMID 37604805] Inhibition of SLC7A11 Enhanced Ferroptosis of Kidney B Cells in Lupus Mice [SLC7A11 inhibits Ferroptosis; validated; PMID 37273451] Taken together, our data indicate that NSUN2 renders EC cells resistant to ferroptosis mainly by enhancing SLC7A11 mRNA stability and further suggests that targeting the NSUN2/SLC7A11 axis might represent a potentially effective treatment for EC [SLC7A11 inhibits Ferroptosis; validated; PMID 38042059] Silencing Nrf2, SLC7A11 or GPX4 abolished the anti-ferroptosis effect of mangiferin in erastin-induced cells [SLC7A11 inhibits Ferroptosis; validated; PMID 38176266] Inhibition of xCT/Slc7a11 reversed the improvement effects of puerarin on the ferroptosis in the VPA mouse model of autism [SLC7A11 inhibits Ferroptosis; validated; PMID 37245288] SLC7A11-AS1 overexpression diminished SLC7A11 levels, leading to the ferroptosis of MM cells [SLC7A11 inhibits Ferroptosis; validated; PMID 38001343] Transfection of SLC7A11 siRNA effectively abrogated the increase in chondrocyte viability induced by the miR-181 inhibitor and increased ferroptosis [SLC7A11 inhibits Ferroptosis; validated; PMID 37932746] The suppression of SLC7A11 using siRNA and sorafenib induces ferroptosis and apoptosis in NPC cells [SLC7A11 inhibits Ferroptosis; validated; PMID 37951442] Knockdown of SLC7A11 inhibits cell proliferation, cell migration and invasion of GC, and increases the sensitivity of ferroptosis via moderating ROS and lipid peroxidation [SLC7A11 promotes (PI3K/AKT), (PI3K/AKT) inhibits Ferroptosis; validated; PMID 37399587] Silencing of SLC7A11 resulted in a significant increase ferroptosis in HepG2 and PLC-8024 cells (Fig S3C–E) [SLC7A11 inhibits Ferroptosis; validated; PMID 38017014] SLC7A11 inhibits ferroptosis and downregulates PD-L1 levels in lung adenocarcinoma [SLC7A11 inhibits Ferroptosis; validated; PMID 38655266] SLC7A11 protects luminal A breast cancer cells against ferroptosis induced by CDK4/6 inhibitors [SLC7A11 inhibits Ferroptosis; validated; PMID 39153252]
GPX4: RNAi-mediated GPX4 knockdown induces ferroptosis [GPX4 inhibits Lipid ROS, Lipid ROS promotes Ferroptosis; validated; PMID 24439385] Knockout of glutathione peroxidase 4 (Gpx4) causes cell death in a pathologically relevant form of ferroptosis. Knockdown renders cells more sensitive to ferroptosis-inducing agents [GPX4 inhibits Lipid ROS, Lipid ROS promotes Ferroptosis; validated; PMID 25402683] Ex vivo, Gpx4-deficient T cells rapidly accumulated membrane lipid peroxides and concomitantly underwent cell death driven by ferroptosis [GPX4 inhibits Ferroptosis; validated; PMID 25824823] Knockdown increased cell death [GPX4 inhibits Ferroptosis; validated; PMID 27441659] Protects lipid peroxidation. Cell damage induced by GPx4 ablation is involved in ferroptosis [GPX4 inhibits LDH, LDH promotes Ferroptosis; validated; PMID 27964880] Ferroptosis drives neurodegeneration in Gpx4BIKO mice [GPX4 inhibits Ferroptosis; validated; PMID 28212525] Downregulation conferred increased sensitivity to ferroptosis following cystine deprivation [GPX4 inhibits Lipid ROS, Lipid ROS promotes Ferroptosis; validated; PMID 28297659] Activation blocked ferroptosis [GPX4 inhibits Lipid ROS, Lipid ROS promotes Ferroptosis; validated; PMID 29436589] GPX4-overexpressing cells were resistant to reactive oxygen species-induced cell death. Conversely, GPX4-knockdown cells were sensitive to reactive oxygen species-induced cell death [GPX4 inhibits 8-OHdG, 8-OHdG promotes Ferroptosis; deduced; PMID 29463878] Overexpression GPX4 resulted in decreased cell death after RSL3 treatment. Moreover, this effect was able to be reversed by overexpression of GPX4 [GPX4 inhibits Ferroptosis; validated; PMID 30524291] Depletion or inhibition resulted in cell death by ferroptosis [GPX4 inhibits Lipid ROS, Lipid ROS promotes Ferroptosis; validated; PMID 31685805] Overexpression of GPX4 significantly reduced lipid peroxidation and cell death in the experimental SAH models both in vivo and in vitro [GPX4 inhibits Lipid ROS, Lipid ROS promotes Ferroptosis; validated; PMID 32634425] Glutathione peroxidase (GPX4) is critical for the reduction of toxic lipid hydroperoxides to their corresponding non-deleterious alcohols at the expense of reduced glutathione and thereby prevents cellular damage and induction of ferroptosis [GPX4 inhibits Ferroptosis; validated; PMID 32577235] GPX4 depletion induces autophagy-dependent ferroptosis [GPX4 inhibits Lipid ROS, Lipid ROS promotes Ferroptosis; validated; PMID 32457486] GPX4 deficiency induces HSPC ferroptosis in vitro [GPX4 inhibits Lpid ROS, Lpid ROS promotes Ferroptosis; validated; PMID 34267193] The glutathione peroxidase Gpx4 prevents lipid peroxidation and ferroptosis to sustain Treg cell activation and suppression of antitumor immunity [GPX4 inhibits Ferroptosis; validated; PMID 34133924] Moreover, we found that a decrease of glutathione peroxidase 4 because of iron accumulation promotes ferroptosis [GPX4 inhibits Ferroptosis; validated; PMID 35337799] Western blot results showed that the expression of ferroptosis inhibitor protein GPX4, FTH1, 4F2hc, SLC11A2, SLC7A12 decreased significantly after mBOs was treated with Rotenone [GPX4 inhibits Ferroptosis; deduced; PMID 35919817] Downregulation of GPX4 inhibits the proliferation and increases the ferroptosis of A549 cells [GPX4 inhibits Ferroptosis; validated; PMID 35038550] Taken together, these results indicate that the inactivation of GPx4 contributes to ferroptosis induced by Hemin in OPCs [GPX4 inhibits Ferroptosis; validated; PMID 35318305] GPX4 degradation via chaperone-mediated autophagy contributes to antimony-triggered neuronal ferroptosis [GPX4 inhibits Ferroptosis; validated; PMID 35305351] We confirmed that the inhibition of GPX4 could overcome epidermal growth factor receptor (EGFR)-TKI resistance by inducing ferroptosis [GPX4 inhibits Ferroptosis; validated; PMID 35693278] The knockdown of GPX4 restored the sensitivity of TMEM164-knockdown PANC1 cells to ferroptosis more than the knockdown of FTH1 or the administration of pyrrophenone [GPX4 inhibits Ferroptosis; validated; PMID 35947500] Moreover, GPX4-deficient CD4+ T cells were susceptible to ferroptosis in EAE model [GPX4 inhibits Ferroptosis; validated; PMID 36565564] Deregulated GPX4 and FSP1 contribute to SiO2-induced AEC2 ferroptosis [GPX4 inhibits Ferroptosis; validated; PMID 36566325] GPX4 Regulates Tumor Cell Proliferation via Suppressing Ferroptosis and Exhibits Prognostic Significance in Gastric Cancer [GPX4 inhibits Ferroptosis; validated; PMID 36456115] Glutathione peroxidase 4 inhibition induces ferroptosis and mTOR pathway suppression in thyroid cancer [GPX4 promotes mTOR, mTOR inhibits Ferroptosis; validated; PMID 36371529] GPX4 Alleviates Diabetes Mellitus-Induced Erectile Dysfunction by Inhibiting Ferroptosis [GPX4 inhibits Ferroptosis; validated; PMID 36290619] Further, knockdown of GPX4 in vitro largely abolished SYD-induced inhibition of ferroptosis in epithelial cells [GPX4 inhibits Ferroptosis; validated; PMID 35974396] GPX4 suppresses ferroptosis to promote malignant progression of endometrial carcinoma via transcriptional activation by ELK1 [GPX4 inhibits Ferroptosis; validated; PMID 35962333] Therefore, GPX4 downregulation by TST subsequently promotes the production of lipid ROS, leading to lipid peroxidation that ultimately induces ferroptosis [GPX4 inhibits Ferroptosis; deduced; PMID 35859150] Knockdown of GPX4 activates ferroptosis in thyroid cancer cells [GPX4 inhibits Ferroptosis; validated; PMID 36626251] These findings suggested that GPX4 knockdown abolished the protective effect of selenium against MPP + -induced ferroptosis in SH-SY5Y cells [GPX4 inhibits Ferroptosis; validated; PMID 37247721] Inhibition of GPX4 aggravates the ferroptosis induce by Zn in ST cell [GPX4 inhibits Ferroptosis; validated; PMID 37481227] ERVW-1 induces ferroptosis by downregulating the expression of GPX4 and SLC3A2 [GPX4 inhibits TFR1, TFR1 promotes Ferroptosis; validated; PMID 37690733] Biochemical results also confirmed that TBI-induced hippocampal ferroptosis and synaptic damage were partially reversed by Gpx4 overexpression [GPX4 inhibits Ferroptosis; validated; PMID 37105419] Anti-ferroptosis effects of Met are inhibited by GPX4 silencing [GPX4 inhibits ACSL4, ACSL4 promotes Ferroptosis; validated; PMID 37549729] Silencing Nrf2, SLC7A11 or GPX4 abolished the anti-ferroptosis effect of mangiferin in erastin-induced cells [GPX4 inhibits Ferroptosis; validated; PMID 38176266] GPX4 inhibitor cancelled the protective effect on SHYS on ferroptosis in kidney of DN mice [GPX4 inhibits Ferroptosis; validated; PMID 37418978] Pharmacological and genetic inhibition of glutathione peroxidase 4 (GPx4) induced ferroptosis in motor neurons, while system xc - inhibition by erastin had no effect [GPX4 inhibits Ferroptosis; validated; PMID 36595221] Copper-dependent autophagic degradation of GPX4 drives ferroptosis [GPX4 inhibits Ferroptosis; validated; PMID 36622894] hNK cells with higher GPX4 expression showed resistance to L-KYN induced ferroptosis [GPX4 promotes Ferroptosis; validated; PMID 36855135] Suppression of GPX4 Activates Ferroptosis to Aggravate Brain Injury [GPX4 inhibits Ferroptosis; validated; PMID 37861894] GPX4 degradation contributes to fluoride-induced neuronal ferroptosis and cognitive impairment via mtROS-chaperone-mediated autophagy [GPX4 inhibits Ferroptosis; validated; PMID 38582117] Glutathione peroxidase 4 restrains temporomandibular joint osteoarthritis progression by inhibiting ferroptosis [GPX4 inhibits Ferroptosis; validated; PMID 38686488] Collectively, our results highlight that GPX4 inhibition could enhance the sensitivity to ferroptosis by SSC fibroblasts [GPX4 inhibits Ferroptosis; validated; PMID 38740100] Overexpression of GPX4 Reversed NDUFS4-induced Ferroptosis [GPX4 inhibits Ferroptosis; validated; PMID 38796804] Gpx4 Regulates Invariant NKT Cell Homeostasis and Function by Preventing Lipid Peroxidation and Ferroptosis [GPX4 inhibits Ferroptosis; validated; PMID 39158281] GPX4 restricts ferroptosis of NKp46+ILC3s to control intestinal inflammation [GPX4 inhibits Ferroptosis; validated; PMID 39300068]
AKR1C1: Up-regulated in DU-145 erastin-resistant clones. Participate in the detoxification of toxic lipid metabolites. May confer partial resistance to erastin by enhancing the detoxification of reactive aldehydes generated downstream of the oxidative destruction of the plasma membrane during ferroptosis [AKR1C1 inhibits Ferroptosis; validated; PMID 24844246] Inhibition completely resensitizes resistant melanoma cells to ferroptosis execution [AKR1C1 inhibits Lipid ROS, Lipid ROS promotes Ferroptosis; validated; PMID 31780644] Taken together, our results indicated that the upregulation of AKR1C1 can protect HCECs against ferroptosis and partially offset the cell damage induced by hyperosmolarity [AKR1C1 inhibits Ferroptosis; validated; PMID 36066316] AKR1C1 confers resistance to gefitinib in LUAD by inhibiting ferroptosis [AKR1C1 inhibits Ferroptosis; validated; PMID 38472205]
AKR1C2: Up-regulated in DU-145 erastin-resistant clones. Participate in the detoxification of toxic lipid metabolites. May confer partial resistance to erastin by enhancing the detoxification of reactive aldehydes generated downstream of the oxidative destruction of the plasma membrane during ferroptosis [AKR1C2 inhibits Ferroptosis; validated; PMID 24844246] Inhibition completely resensitizes resistant melanoma cells to ferroptosis execution [AKR1C2 inhibits Lipid ROS, Lipid ROS promotes Ferroptosis; validated; PMID 31780644] BET inhibitor-mediated downregulation of AKR1C2 sensitizes melanoma to ferroptosis induced by GPX4 inhibition [AKR1C2 inhibits Ferroptosis; validated; PMID 38049916]
AKR1C3: Up-regulated in DU-145 erastin-resistant clones. Participate in the detoxification of toxic lipid metabolites. May confer partial resistance to erastin by enhancing the detoxification of reactive aldehydes generated downstream of the oxidative destruction of the plasma membrane during ferroptosis [AKR1C3 inhibits Ferroptosis; validated; PMID 24844246] Inhibition completely resensitizes resistant melanoma cells to ferroptosis execution [AKR1C3 inhibits Lipid ROS, Lipid ROS promotes Ferroptosis; validated; PMID 31780644] Overexpression of AKR1C3 protected against ferroptosis in HCC cells [AKR1C3 promotes YAP, YAP promotes SLC7A11, SLC7A11 inhibits Ferroptosis; validated; PMID 36920042]
RB1: Rb knock-down cells exposed to sorafenib encounter ferroptosis. Lack of Rb sensitized HCC cells to the induction of ferroptosis [RB1 inhibits Ferroptosis; validated; PMID 25444922] Here, we showed that RB1 loss/E2F activation sensitized cancer cells to ferroptosis, a form of regulated cell death driven by iron-dependent lipid peroxidation, by upregulating expression of ACSL4 and enriching ACSL4-dependent arachidonic acid-containing phospholipids, which are key components of ferroptosis execution [RB1 inhibits E2F, E2F promotes ACSL4, ACSL4 promotes Ferroptosis; validated; PMID 36928314]
HSPB1: Knockdown of HSF1 and HSPB1 enhances erastin-induced ferroptosis, whereas heat shock pretreatment and overexpression of HSPB1 inhibits erastin-induced ferroptosis [HSPB1 inhibits Ferroptosis; validated; PMID 25728673] HSP27 protects against ferroptosis of glioblastoma cells [HSPB1 promotes SLC7A11, SLC7A11 inhibits Ferroptosis, HSPB1 promotes HO-1, HO-1 inhibits Ferroptosis; validated; PMID 34791597] HSPB1 overexpression improves hypoxic-ischemic brain damage by attenuating ferroptosis in rats through promoting G6PD expression [HSPB1 promotes G6PD, G6PD inhibits Ferroptosis; deduced; PMID 36321738] In vitro experiments, knockdown of HSP27 significantly induced ferroptosis in GBM cells [HSPB1 inhibits ACSL4, ACSL4 promotes Ferroptosis; validated; PMID 36639654] HSPB1 suppresses ferroptosis via regulating the activation of NF-κB signaling [HSPB1 inhibits Ikβ-α, Ikβ-α inhibits NF-κB, NF-κB inhibits Ferroptosis; validated; PMID 37454220] Hspb1 reduced ferroptosis by increasing the expression of SLC3A2 and SLC7A11 and maintaining the antioxidative activity of Prdx1 in acinar cells [HSPB1 promotes Anxa2, Anxa2 promotes Prdx1, Prdx1 inhibits Ferroptosis, HSPB1 promotes SLC3A2, SLC3A2 inhibits Ferroptosis, HSPB1 promotes SLC7A11, SLC7A11 inhibits Ferroptosis; validated; PMID 38481805] In conclusion, exosomal HSPB1 interacts with the RNA binding protein FUS and decreases FUS-mediated stability of Nrf2 mRNA, thus suppressing hypoxia-induced ferroptosis in pancreatic cancer [HSPB1 promotes Nrf2, Nrf2 inhibits Ferroptosis, HSPB1 inhibits P450, P450 promotes Ferroptosis; validated; PMID 38682349]
HSF1: Knockdown of HSF1 and HSPB1 enhances erastin-induced ferroptosis, whereas heat shock pretreatment and overexpression of HSPB1 inhibits erastin-induced ferroptosis [HSF1 inhibits Ferroptosis; validated; PMID 25728673] Altogether, HSF1 may function as a key defender against PA-induced ferroptosis in cardiomyocytes by maintaining cellular iron homeostasis and GPX4 expression [HSF1 inhibits Ferroptosis; validated; PMID 33098823] HSF1 inhibition sensitizes cancer cells to ferroptotic cell death [HSF1 promotes PROM2, PROM2 inhibits Ferroptosis; validated; PMID 34223704]
GCLC: RNAi knockdown sensitized cell death induced by cystine starvation [GCLC promotes GSH, GSH inhibits Ferroptosis; validated; PMID 26166707] Non-canonical Glutamate-Cysteine Ligase Activity Protects against Ferroptosis [GCLC promotes gamma-glutamyl-peptides, gamma-glutamyl-peptides inhibits Glu, Glu promotes Ferroptosis; validated; PMID 33357455] Furthermore, the GCLC inhibitor buthionine sulfoximine (BSO) negated TNF-induced ferroptosis resistance (Fig. 6e), and knockdown of GCLC sensitized TNF-treated fibroblasts to ferroptosis [GCLC inhibits Ferroptosis; validated; PMID 35115492]
NFE2L2: NRF2 plays a central role in protecting hepatocellular carcinoma (HCC) cells against ferroptosis [NFE2L2 promotes (NQO1/HMOX1/FTH1), (NQO1/HMOX1/FTH1) inhibits Ferroptosis; validated; PMID 26403645] Required for sorafenib‐induced expression of MT‐1G which is a ferroptosis suppressor [NFE2L2 promotes MT1G, MT1G inhibits Ferroptosis; deduced; PMID 27015352] Nrf2 activation contributes to the resistance of HNCs to artesunate-induced ferroptosis. Nrf2 inhibition sensitizes head and neck cancer cells to artesunate-induced ferroptosis [NFE2L2 inhibits Ferroptosis; validated; PMID 28012440] Nrf2 over expression promotes resistance to ferroptosis [NFE2L2 promotes xCT, xCT inhibits Lipid ROS, Lipid ROS promotes Ferroptosis; validated; PMID 28805788] ARF-mediated ferroptosis was largely abrogated by co-expression of NRF2 [NFE2L2 promotes SLC7A11, SLC7A11 inhibits Ferroptosis; validated; PMID 28985506] Associated with resistance to ferroptosis. Inhibition of Nrf2 sensitized cells to ferroptosis [NFE2L2 promotes FTH1, FTH1 inhibits Ferroptosis, NFE2L2 promotes FPN, FPN inhibits Ferroptosis, NFE2L2 promotes HO-1, HO-1 inhibits Ferroptosis; validated; PMID 30339884] Genetically repression of NRF2 enhanced ferroptosis susceptibility [NFE2L2 promotes CBS, CBS promotes Cystathionine, Cystathionine promotes Cysteine, Cysteine promotes GSH, GSH inhibits Lipid ROS, Lipid ROS promotes Ferroptosis; validated; PMID 31819185] In FRDA fibroblasts, both treatments promoted the nuclear translocation of Nrf2 (Fig. 5A) and the inhibition of redox imbalance and ferroptosis [Nrf2 inhibits ROS, ROS promotes Ferroptosis; validated; PMID 33197769] Up-regulating Nrf2 alleviated the diabetes related ferroptosis in kidneys [Nrf2 inhibits Ferroptosis; validated; PMID 33152439] Nrf2 Upregulation Inhibits Ferroptosis and Plays a Protective Role in IIR-ALI [Nrf2 promotes SLC7A11, SLC7A11 promotes Cystine, Cystine promotes GSH, GSH promotes GPX4, GPX4 inhibits Lipid ROS, Lipid ROS promotes Ferroptosis; validated; PMID 33014271] Furthermore, Nfe2l2 (Nrf2) knockdown sensitized cells to ferroptotic cell death [Nrf2 promotes SLC7A11, SLC7A11 promotes GSH, GSH inhibits Ferroptosis, Nrf2 promotes GCL, GCL promotes GSH, GSH inhibits Ferroptosis, Nrf2 promotes FTH1, FTH1 inhibits Ferroptosis; validated; PMID 32937103] Nrf2 acivation inhibited seawater-induced ferroptosis in MLE-12 cells. Nrf2 deficiency aggravated lung injury and ferroptosis in mice induced by seawater drowning [Nrf2 inhibits Ferroptosis; validated; PMID 32907551] NRF2 negatively regulates FOCAD expression. FOCAD enhances the sensitivity of NSCLC cells to the ferroptosis induced by cysteine deprivation, but not GPX4 inhibition [NFE2L2 inhibits FOCAD, FOCAD promotes FAK, FAK promotes Ferroptosis; validated; PMID 32898818] Nrf2 inhibition promotes erastin‑induced ferroptosis [NFE2L2 promotes GSH, GSH inhibits Ferroptosis; validated; PMID 32642794] Nrf2 inhibits ferroptosis and protects against acute lung injury due to intestinal ischemia reperfusion via regulating SLC7A11 and HO-1 [NFE2L2 promotes SLC7A11, SLC7A11 inhibits Ferroptosis, NFE2L2 promotes HO-1, HO-1 inhibits Ferroptosis; validated; PMID 32601262] Genetically repression of NRF2 enhanced ferroptosis susceptibility [NFE2L2 promotes CBS, CBS inhibits Ferroptosis, NFE2L2 promotes GSH, GSH inhibits Ferroptosis, NFE2L2 inhibits MDA, MDA promotes Ferroptosis; validated; PMID 31819185] NFE2L2 can also promote ferroptosis resistance but does so through a distinct mechanism that appears independent of GPX4 protein expression [NFE2L2 promotes GSH, GSH inhibits Ferroptosis; validated; PMID 35271393] These results suggested that Nrf2 activation by tBHQ successfully blocked EC-induced ferroptosis and elevated GSH level [NFE2L2 inhibits Ferroptosis; validated; PMID 35623314] Overexpression of Nrf2 Retarded Lys Induced Ferroptosis [NFE2L2 inhibits Ferroptosis; validated; PMID 35993016] Nrf2 inhibits ferroptosis via its downstream targets [NFE2L2 inhibits Ferroptosis; validated; PMID 35337799] The expression levels of DPP4, FTH1, FER-1, FTL, CoQ10, NRF2 and other genes that inhibit ferroptosis were significantly down-regulated [NFE2L2 inhibits Ferroptosis; deduced; PMID 35919817] Melatonin upregulates the expression of NRF2 and enhanced NRF2 binding to the Slc7a11 promoter to inhibit ferroptosis [NFE2L2 promotes Slc7a11, Slc7a11 inhibits Ferroptosis; validated; PMID 35979396] Activation of Nrf2 Inhibited Ferroptosis and Ameliorated Liver Injury In Vivo [NFE2L2 inhibits Ferroptosis; validated; PMID 35480867] OB inhibited ferroptosis through Nrf2 activation [NFE2L2 inhibits Ferroptosis; deduced; PMID 35305560] Down-regulation of NRF2 contributed to CdTe QDs-induced ferroptosis in RAW264.7 cells [NFE2L2 inhibits phosphorylation of ERK1/2, phosphorylation of ERK1/2 inhibits FTH1, FTH1 inhibits Ferroptosis; validated; PMID 35525219] Nrf2 KO mice were more susceptible to ferroptosis after cisplatin-induced acute kidney injury than control mice [NFE2L2 inhibits Ferroptosis; validated; PMID 35303762] Cardiomyocyte curcumin treatment and Nrf2 overexpression increased the expression of Gpx4 in the cytoplasm and Nrf2 in the nucleus and reduced ROS accumulation and ferroptosis-induced cell damage [NFE2L2 promotes GPX4, GPX4 inhibits Ferroptosis; deduced; PMID 35909950] These results indicated that Nrf2 silencing confers sensitivity to lenvatinib‐induced ferroptosis [NFE2L2 inhibits Ferroptosis; validated; PMID 35466502] Overexpression of Nrf2 reverts ferroptosis induction by apatinib [NFE2L2 inhibits VEGFR2, VEGFR2 promotes Ferroptosis, NFE2L2 inhibits Keap1, Keap1 promotes Ferroptosis; validated; PMID 35602105] Knockdown of Nrf2 blocked the inhibitory effect of UMB on oxidative stress and ferroptosis in HK-2 cells induced by HG [NFE2L2 inhibits ACSL4, ACSL4 promotes Ferroptosis, NFE2L2 promotes GPX4, GPX4 inhibits Ferroptosis; validated; PMID 35278496] Nrf2 and its downstream effectors, such as HO-1 and NQO-1, are considered key factors in mitigating lipid peroxidation and ferroptosis [NFE2L2 promotes HO-1, HO-1 inhibits Ferroptosis, NFE2L2 promotes NQO-1, NQO-1 inhibits Ferroptosis; deduced; PMID 35359876] NRF2 inhibits AGE-induced ferroptosis in ECTs [NFE2L2 promotes NQO1, NQO1 inhibits Ferroptosis, NFE2L2 promotes SLC7A11, SLC7A11 inhibits Ferroptosis; validated; PMID 35256941] The silence of Nrf2 abolished the inhibition of ferroptosis from 4-OI in THP-1 cells [NFE2L2 inhibits Ferroptosis; validated; PMID 35110526] HPWE activates the Nrf2 signaling to overcome the oxidative stress and ferroptosis in BRL-3A cells [NFE2L2 promotes HO-1, HO-1 inhibits Ferroptosis; validated; PMID 36572326] Interestingly, NRF2 knockdown notably decreased the expression of SLC7A11 and HO-1 and blocked the anti-ferroptosis effects of DMF [NFE2L2 promotes HO-1, HO-1 inhibits Ferroptosis, NRF2 promotes SLC7A11, SLC7A11 inhibits Ferroptosis; validated; PMID 36482709] Our findings indicate that overexpressing Nrf2 reversed HSV-1-induced GSH depletion, thereby ameliorating the process of ferroptosis [NFE2L2 inhibits Ferroptosis; validated; PMID 36507835] Finally, the targeted knockdown of Nrf2 abolished the anti-ferroptosis effect of propofol [NFE2L2 inhibits Ferroptosis; validated; PMID 36586453] Ectopic expression of Nrf2 inhibits triptolide-induced ferroptosis [NFE2L2 promotes GPX4, GPX4 inhibits Ferroptosis; predicted; PMID 36453238] Nrf2 and its dependent autophagy activation cooperatively counteract ferroptosis to alleviate acute liver injury [NFE2L2 inhibits Ferroptosis; deduced; PMID 36410674] The silent Nrf2 prevented EG from improving GEN-induced apoptosis and ferroptosis [NFE2L2 inhibits Ferroptosis; validated; PMID 36500657] The inhibitory effects of CA on uterine injury and ferroptosis were prevented in Nrf2 knockdown mice [NFE2L2 promotes HO-1, HO-1 inhibits Ferroptosis; validated; PMID 36403522] In vivo knockdown of Nrf2 in MI rats enhanced ferroptosis and damaged the protective effect of Sal B on MI [NFE2L2 inhibits Ferroptosis; validated; PMID 36174419] These results indicated that activation of Nrf2 attenuates 1,3-DCP-induced ferroptosis, whereas inhibition of Nrf2 exacerbates 1,3-DCP-induced ferroptosis [Nrf2 inhibits Ferroptosis; validated; PMID 35870111] As shown in Figure 6A, the inhibitor of Nrf2 (ML385) significantly reduced the protein expression of GPx4 and increased the protein expression of COX2, suggesting that inhibition of Nrf2 activity would cause ferroptosis in HT22 cells [NFE2L2 promotes GPX4, GPX4 inhibits Ferroptosis, NFE2L2 inhibits COX2, COX2 promotes Ferroptosis; validated; PMID 36234847] Our data support the role of NRF2 in protecting against stress-induced apoptosis and ferroptosis in EACs [NRF2 inhibits Ferroptosis; validated; PMID 36290582] Interestingly, Nrf2 knockdown alleviated the protective effects of QCT against ferroptosis [Nrf2 inhibits Ferroptosis; validated; PMID 36105483] ShtIX also reduced the expression of Nrf2 and HO-1, and genetic Nrf2 silencing in NSCLC enhanced the effect of ShtIX-induced ferroptosis [NFE2L2 promotes HO-1, HO-1 inhibits Ferroptosis; validated; PMID 36105203] Collectively, these results indicate that γ-GC protects neuronal from ferroptosis by activating Nrf2 to increase GSS expression and GSH levels [Nrf2 inhibits Ferroptosis; validated; PMID 36139727] Silencing ferroportin or Nrf2 increases the cellular labile iron pool and lipid peroxidation, thereby sensitizing cells towards ferroptosis following RSL3 treatments [NFE2L2 promotes Ferroportin, Ferroportin inhibits Ferroptosis; validated; PMID 35853860] These results suggested that Nrf2 knockout made mice more susceptible to ferroptosis [NFE2L2 inhibits Ferroptosis; validated; PMID 35787281] Selenium significantly increased the activity of GPX4, but Nrf2 silencing attenuated GPX4-dependent inhibition of ferroptosis by selenium [NFE2L2 promotes HO-1, HO-1 promotes GPX4, GPX4 inhibits Ferroptosis; validated; PMID 37247721] Importantly, the effect of QRC on ferroptosis can be reversed by the Nrf2 inhibitor ML385 [NFE2L2 promotes HO-1, HO-1 inhibits Ferroptosis; validated; PMID 38123006] Elevated expression levels of several NRF2 target genes are linked to increased resistance to ferroptosis, with FSP1 emerging as the most significant contributor [NRF2 promotes FSP1, promotes CoQ10H2, CoQ10H2:-: Ferroptosis; validated; PMID 37633973] Therefore, deletion of NFE2L2/NRF2 results in apoferritin accumulation in the autophagosome, an elevated LIP, and enhanced sensitivity to ferroptosis [NFE2L2 promotes HERC2, HERC2 inhibits NCOA4, NCOA4 promotes Ferroptosis, NFE2L2 promotes VAMP8, VAMP8 inhibits Ferroptosis; validated; PMID 36724221] Ferrostatin-1 suppresses cardiomyocyte ferroptosis after myocardial infarction by activating Nrf2 signaling [NFE2L2 promotes SLC7A11, SLC7A11 inhibits Ferroptosis, NFE2L2 promotes GPX4, GPX4 inhibits Ferroptosis; validated; PMID 37738327] Silencing Nrf2, SLC7A11 or GPX4 abolished the anti-ferroptosis effect of mangiferin in erastin-induced cells [NFE2L2 inhibits Ferroptosis; validated; PMID 38176266] Nrf2 inhibitor reversed the inhibitory effects of maresin-1 on ferroptosis in HG-induced ARPE-19 cells [NFE2L2 promotes HO-1, HO-1 promotes GPX4, GPX4 inhibits Ferroptosis; validated; PMID 37674121] Overexpression of NRF2 alleviated the effects of PKM2 knockdown on ROS production and ferroptosis induction [NFE2L2 promotes GPX4, GPX4 inhibits Ferroptosis; validated; PMID 37100272] These results suggest that PCs play a neuroprotective role by activating the Nrf2 pathway to inhibit ferroptosis [NFE2L2 promotes HO-1, HO-1 inhibits Ferroptosis; validated; PMID 37110816] Silence of Nrf2 facilitated the sensitivity of LECs to ferroptosis after oxidative stress exposure both in vivo and in vitro [NFE2L2 inhibits GSK-3β, GSK-3β promotes Ferroptosis; validated; PMID 37156294] Suppression of Nrf2 promoted MeHg-induced ferroptosis by regulating iron homeostasis [NFE2L2 inhibits Ferroptosis; validated; PMID 37517642] Overexpression of Nrf2 reversed the Baicalin-induced ferroptosis [NFE2L2 inhibits Ferroptosis; validated; PMID 37209607] Nrf2-KO mice are more susceptible to lipid peroxidation and ferroptosis induced by PM2.5 [NFE2L2 inhibits Ferroptosis; validated; PMID 37005797] The inhibitory effects of celastrol on lipid peroxidation, iron accumulation and ferroptosis were abolished by Nrf2 knockdown, while the upregulation of Nrf2 and GPX4 by celastrol were significantly dampened [NFE2L2 promotes GPX4, GPX4 inhibits Ferroptosis; validated; PMID 37598476] Nrf2 silencing enhances the ferroptosis induced by hemin in EPs from patients with SCD [NFE2L2 inhibits Ferroptosis; validated; PMID 37267508] IH treatment enhanced expression of Nrf2, and Nrf2 knockdown augmented IH-induced ferroptosis in BRL-3A cells [NFE2L2 inhibits Ferroptosis; validated; PMID 36856923] Activation of Nrf2 inhibits ferroptosis and protects against oxaliplatin-induced ototoxicity [NFE2L2 promotes HO-1, HO-1 inhibits Ferroptosis; validated; PMID 37523980] Nrf2 inhibition increases sensitivity to chemotherapy of colorectal cancer by promoting ferroptosis and pyroptosis [NFE2L2 inhibits Ferroptosis; validated; PMID 37658132] NRF2 ameliorated Erastin-induced mitochondrial damage and ferroptosis [NFE2L2 inhibits Ferroptosis; validated; PMID 36935054] Knockdown of Nrf2 Abolished the Protection Effect of miRNA-432-5p against Ferroptosis in Cardiomyocytes [NFE2L2 inhibits Ferroptosis; validated; PMID 37822721] Activation of NRF2 alleviated ferroptosis in NSC-34 cells with the hSOD1G93A mutation [NFE2L2 inhibits Ferroptosis; validated; PMID 37352984] On the contrary, NRF2 stimulation significantly increased the expression of SLC7A11 and attenuated ferroptosis in cells [NRF2 promotes SLC7A11, SLC7A11 inhibits Ferroptosis; validated; PMID 37060393] Inhibition of NRF2 or HO-1 Enhances the Sensitivity of OSCC Cells to DSF/Cu-Induced Ferroptosis [NFE2L2 inhibits Ferroptosis; validated; PMID 37286868] Therefore, after activation of Nrf2 by the expression of Keap1 in tissues, the cellular iron uptake capacity is enhanced and the cellular stability is more reliably guaranteed, so that the process of ferroptosis is significantly blocked [NFE2L2 inhibits Ferroptosis; validated; PMID 38733688] NRF2 Deficiency Promotes Ferroptosis of Astrocytes Mediated by Oxidative Stress in Alzheimer’s Disease [NFE2L2 promotes HO-1, HO-1 promotes GPX4, GPX4 inhibits xCT, xCT promotes NOX4, NOX4 promotes Ferroptosis; validated; PMID 38401046] NRF2 regulates BBB Damage by inhabiting ferroptosis and inflammation [NFE2L2 inhibits Ferroptosis; validated; PMID 38438409] Activation of Nrf2 can mitigate MPTP/MPP+-induced ferroptosis, primarily by improving mitochondrial function and reducing lipid peroxidation [NFE2L2 promotes Hspb1, Hspb1 inhibits Ferroptosis; validated; PMID 39239519] NRF2 inhibits RSL3 induced ferroptosis in gastric cancer through regulation of AKR1B1 [NFE2L2 promotes AKR1B1, AKR1B1 inhibits Ferroptosis; validated; PMID 39154929] Nrf2 Prevented Iron Overload-Induced Myocardial Ferroptosis through Transcriptionally Activating MPV17 [NFE2L2 promotes MPV17, MPV17 promotes SLC25A10, SLC25A10 inhibits Ferroptosis; validated; PMID 39409161] Genetic depletion of OSGIN1 or NFE2L2 similarly promotes ferroptosis, while re-expression of OSGIN1 rescues ferroptosis resistance in NFE2L2-knockout cells, both in vitro and in animal models [NFE2L2 promotes OSGIN1, OSGIN1 inhibits Ferroptosis; validated; PMID 39571229] Nuclear factor erythroid 2-related factor 2 alleviates lung endothelial cells injury by inhibition of ferroptosis [NFE2L2 inhibits Ferroptosis; validated; PMID 39649645]
